GO term: ERK5 cascade
Species: Rattus norvegicus
Database: Gene Ontology annotations
Description: A MAPK cascade containing at least the ERK5 MAP kinase (MAPK7; also called BMK1). It starts with the activation of a MAP3K, and the consecutive activation of a MPK2K and of ERK5. The cascade can also contain an additional tier: the upstream MAP4K. The kinases in each tier phosphorylate and activate the kinases in the downstream tier. The ERK5 cascade is activated by stress, mitogens, and by G protein-coupled receptors, and results in cellular responses such as cell growth, cell differentiation and development.
Identifier: GO:0070375
Synonyms: big MAP kinase signaling cascade; BMK cascade; BMK signaling pathway; BMK signalling pathway; BMK1 cascade; ERK5 signaling pathway
Parent terms: is a MAPK cascade
Aspect: biological process
Evidence codes: IMP mutant phenotype

Genes annotated directly (2):
- Mapk7 (mitogen-activated protein kinase 7): involved in, IMP PMID:11782488
- Map2k5 (mitogen activated protein kinase kinase 5): involved in, IMP PMID:15631999
